Organism: Danio rerio
Source: Gene Ontology annotations
Aspect: biological process
Evidence codes: IMP mutant phenotype

Genes annotated directly (1):
- ezh2 (enhancer of zeste 2 polycomb repressive complex 2 subunit): involved in, IMP PMID:29447387

Further genes annotated to more specific terms (7):
- ambra1a (autophagy and beclin 1 regulator 1a)
- ambra1b (autophagy and beclin 1 regulator 1b)
- brd4 (bromodomain containing 4)
- ddx46 (DEAD-box helicase 46)
- opa1 (OPA1 mitochondrial dynamin like GTPase)
- runx1 (RUNX family transcription factor 1)
- tmem64 (transmembrane protein 64)

GO term: positive regulation of hemopoiesis
Any process that activates or increases the frequency, rate or extent of hemopoiesis.
Identifier: GO:1903708
Synonyms: positive regulation of blood cell biosynthesis; positive regulation of blood cell formation; positive regulation of haemopoiesis; positive regulation of hematopoiesis; up regulation of blood cell biosynthesis; up regulation of blood cell formation
Parent terms: is a positive regulation of immune system process; is a positive regulation of cell development; is a positive regulation of multicellular organismal process; is a regulation of hemopoiesis
Regulates: positively regulates hemopoiesis
Child terms with annotated genes: positive regulation of leukocyte differentiation (7)
